# Rho GDP-dissociation inhibitor activity

Organism: Candida tropicalis MYA-3404
Source: Gene Ontology annotations
Aspect: molecular function
Evidence codes: IEA electronic annotation

Prevents the dissociation of GDP from the small GTPase Rho, thereby preventing GTP from binding.

Genes annotated directly (3):
- CTRG_04590 (uncharacterized protein): enables, IEA
- CTRG_03678 (uncharacterized protein): enables, IEA
- RDI1 (Rdi1p): enables, IEA

Identifier: GO:0005094
Parent terms: is a GDP-dissociation inhibitor activity
